Organism: Homo sapiens
Source: Enrichr library PFOCR Pathways 2023
Set type: genes read from a pathway figure of a published paper
Resource: https://pfocr.wikipathways.org/

Genes (23):
HLA-C, H2-Q1, H2-Q10, STAT1, H2-K1, H2-BL, H2-Q7, HLA-A, MX1, CXCL10, OASL, GM10499, CD274, GM8909, IRF7, H2-Q2, STING1, H2-Q6, GBE1, HLA-B, H2-D1, CCL5, H2-Q4

Set: PMC6585057 F7
Study: PMC6585057
